Gene list: Oxidative Stress in Amyotrophic Lateral Sclerosis
Species: Homo sapiens
Database: Enrichr library Elsevier Pathway Collection
Set type: genes taking part in a curated pathway
Resource: http://www.transgene.ru/disease-pathways/

Genes (14):
CUL3 CYBB GCLC GCLM GSR GSTA2 HMOX1 KEAP1 KPNA6 NFE2L2 NQO1 PPARG RAC1 SOD1
